# antroquinonol

Organism: Homo sapiens
Source: Harmonizome dataset CTD Gene-Chemical Interactions
Set type: chemical
Association: gene-chemical associations by manual literature curation
Measurement: association by literature curation

An enone that is cyclohex-2-en-1-one substituted by a hydroxy group at position 4, methoxy groups at positions 2 and 3, a methyl group at position 6 and a (2E,6E)-3,7,11-trimethyldodeca-2,6,10-trien-1-yl group at position 5 (the 4R,5R,6R stereoisomer). It is isolated from the solid-state fermented mycelium of the fungus Antrodia camphorata and has been found to exhibit potent cytotoxicity against a number of human cancer cell lines. (Chemical Entities of Biological Interest Ontology, CHEBI_65415)

Genes (8):
CCND1, CCNE1, CDK2, CDK4, EIF4EBP1, MTOR, TSC1, TSC2

Link: http://ctdbase.org/detail.go?type=chem&acc=C545357
